# STAT3-24763339-IMN-ESCS-MOUSE

Organism: Mus musculus (genes given as human orthologs)
Source: Harmonizome dataset ChEA Transcription Factor Targets 2022
Set type: transcription factor
Association: target gene-transcription factor associations from low-throughput or high-throughput transcription factor functional studies
Measurement: association by data aggregation

Genes (1398):
AACS, AASDHPPT, ABAT, ABCA13, ABCC12, ABCD3, ABCG2, ACADS, ACKR2, ACLY, ACOT11, ACP6, ACSBG2, ACSL5, ACTL6A, ACTN4, ACTR2, ACVR1, ACVR1B, ADAM2, ADAMTS10, ADAMTS14, ADAMTS16, ADAMTS18, ADAT1,
ADCK1, ADCY1, ADCYAP1, ADIPOR2, ADSL, AEBP2, AFAP1, AFAP1L1, AFF1, AGA, AGAP1, AGPAT4, AGPAT5, AGPS, AGRP, AGTPBP1, AGTRAP, AHCYL2, AHDC1, AHR, AJAP1, AK4, AKR1B1, AKR1D1, ALCAM,
ALDH1A2, ALDH1A3, ALDH2, ALKBH5, AMACR, AMOTL2, AMZ1, ANGEL1, ANGPTL1, ANKRD35, ANKRD52, ANKRD55, ANKRD6, ANKRD9, ANLN, ANO6, ANP32A, ANXA10, ANXA2, AP1M1, AP2S1, APBB1IP, API5, APOA1, APOB,
APOBEC2, APOL6, AQP11, AQR, ARAP1, ARAP2, ARF1, ARFGEF1, ARHGAP12, ARHGAP15, ARHGAP26, ARHGAP29, ARHGAP32, ARHGAP36, ARHGEF16, ARHGEF17, ARHGEF18, ARHGEF4, ARID1A, ARID1B, ARID3B, ARID5B, ARL15, ARL4A, ARL4C,
ARL5A, ARRDC3, ARRDC4, ASF1B, ATF7IP, ATF7IP2, ATL2, ATOH7, ATP2B1, ATP2C1, ATP6AP2, ATP6V0A1, ATP6V1B2, ATP6V1C1, ATP8A1, ATPAF2, ATRNL1, ATRX, AUTS2, AVPI1, AZF1, B3GALT2, B4GALNT4, BACE2, BAG1,
BAHCC1, BAMBI, BARHL1, BARX2, BASP1, BCAR1, BCAR3, BCAS2, BCAT2, BCL11B, BCL2L1, BCOR, BEND3, BHLHE40, BRD2, BRD4, BRPF1, BTBD9, BTG1, C1QA, C1QL1, C1QL2, CABYR, CACNA1A, CACNG7,
CADPS2, CALCOCO1, CALM1, CAMK2G, CAMK2N1, CAMTA1, CAPN1, CAPN2, CAPRIN1, CARD10, CASQ2, CAST, CBLN1, CBLN4, CBR3, CBR4, CBX5, CBX6, CCDC112, CCDC141, CCDC3, CCDC33, CCDC60, CCDC68, CCDC69,
CCDC81, CCDC85A, CCDC88B, CCDC88C, CCDC90B, CCIN, CCKAR, CCNH, CCNT2, CCNY, CCS, CD2AP, CD47, CD83, CD9, CDC23, CDC42EP1, CDC42EP3, CDCA7, CDCA7L, CDH1, CDH11, CDH12, CDH18, CDH2,
CDH3, CDH6, CDH9, CDK1, CDK13, CDK15, CDK17, CDK19, CDK6, CDK7, CDKN3, CEBPE, CELA1, CELF4, CENPO, CEP170, CEP70, CERKL, CHD6, CHD9, CHGA, CHIC2, CHKA, CHODL, CHPT1,
CHRD, CHRNA4, CHRNA5, CHRNB4, CHSY3, CITED2, CKAP2, CKAP4, CLDN19, CLDN4, CLK1, CLN5, CLPB, CLVS1, CMKLR1, CMPK2, CMTM4, CNOT2, CNP, CNPY1, CNR1, CNST, CNTF, CNTN4, CNTN5,
CNTNAP2, COBL, COCH, COL18A1, COL1A1, COL9A1, COL9A2, COLEC12, COMMD7, COPG2, COQ7, CORO2B, COX10, COX4I2, COXFA4, CPM, CPN2, CPNE2, CPNE3, CPS1, CPSF6, CPVL, CRADD, CRBN, CREB3L1,
CREG2, CRNN, CRTC1, CSF2, CSMD3, CSNK1A1, CSRP2, CSRP3, CTBP2, CTLA4, CTNNA1, CTNNAL1, CTTNBP2NL, CUL5, CUX1, CWC22, CXCR4, CXXC5, CYP39A1, CYP7B1, DAAM1, DACH1, DAPK1, DAPK2, DCAF4,
DCBLD1, DCHS1, DCLK3, DCP1A, DDC, DDX3X, DEGS1, DENND1A, DEPDC1B, DERL3, DGKB, DGKG, DGKH, DHRS11, DHX35, DIRAS2, DIS3, DLX2, DMBX1, DMRT1, DMTN, DMXL2, DNAJC3, DNAJC7, DNMT3A,
DNMT3L, DOCK5, DOK2, DPP10, DPPA2, DPYD, DSCAML1, DTNB, DTWD2, DUS3L, DUSP23, DUSP26, DXO, DYNC1I2, DYNC2H1, DYNLL1, DYTN, EBF1, EDEM1, EDIL3, EEF1E1, EEF2K, EFNA1, EFNA5, EFNB2,
EGLN3, EHD4, EHF, EIF1B, EIF2D, EIF4B, EIF4E1B, EIF4E2, ELAVL2, ELFN1, ELMO1, ELOVL4, EMB, EML1, EMP1, EN1, EN2, ENC1, ENGASE, ENO4, ENOX1, ENPEP, ENPP1, EPAS1, EPB41L1,
EPB41L2, EPB41L3, EPHA1, EPHA7, EPHB1, ERCC4, ESRRB, ETAA1, ETV1, ETV5, EVL, EXT1, EXTL3, EYA1, EYA3, F13B, F2RL1, F5, FAABTP, FABP1, FAM110B, FAM124B, FAM135B, FAM13C, FAM174A,
FAM43A, FAM47A, FAM53A, FANCD2, FARP1, FAT4, FBLN1, FBRSL1, FBXL3, FBXO11, FBXO22, FBXO27, FBXO33, FBXO36, FBXO47, FBXO7, FBXW11, FBXW4, FBXW7, FGF1, FGF7, FGF9, FGFR1, FGGY, FHOD3,
FLRT3, FN1, FNBP1, FOSL2, FOXC1, FOXD3, FOXK1, FOXN3, FOXO1, FRMD4A, FRMD4B, FRMD5, FRYL, FRZB, FSTL4, FTO, FXR1, FXYD6, FZD3, FZD5, FZD7, GAB2, GABRG3, GADD45A, GADD45G,
GADL1, GALNT7, GAP43, GAPDH, GAPVD1, GAS2L3, GBE1, GBP2, GBX2, GCK, GCNT1, GCNT2, GDAP1, GDAP2, GEMIN6, GFPT2, GFRA2, GFRA3, GGH, GGTA1, GLI2, GLOD5, GLP1R, GLRX, GLRX2,
GLUL, GMPR, GNA14, GNAI1, GNE, GNG10, GNG2, GNPNAT1, GNRH1, GOLPH3, GOT2, GPA33, GPAM, GPATCH2, GPC6, GPR12, GPR141, GPR151, GPR157, GPR22, GPT2, GPX1, GRAMD1C, GRAMD4, GRB7,
GREB1L, GRIK4, GRK4, GRP, GSDMC, GSN, GSX1, GTF2I, GTF2IRD1, GTF3C3, GTF3C4, GUCY1A2, HAAO, HADHA, HAS3, HCRTR1, HDAC6, HEBP2, HECTD1, HELB, HELZ, HERPUD2, HESX1, HEY2, HHAT,
HIC2, HIVEP2, HNF4G, HNRNPA3, HNRNPH1, HPCAL1, HPGD, HPS1, HS2ST1, HS3ST3B1, HS3ST6, HS6ST1, HSBP1, HSD3B2, HSP90AA1, HSPA12A, HSPA4, HSPB1, HTR2A, HTR4, HTR5A, HTR6, HUNK, ICA1, ID2,
ID3, ID4, IER2, IER5, IFIT1, IFITM1, IFNK, IFT52, IGF2BP1, IGFBP3, IGFBP5, IL10RB, IL1A, IL6ST, ILDR1, IMMP2L, IMPA2, IMPDH2, INA, INHBA, INO80, INO80D, INPP4B, INPP5K, INSM1,
INTS4, INTS6, INTS9, IP6K3, IQSEC3, IRX1, IRX3, IRX5, ISL1, ISL2, ITGA8, ITGB1, ITIH5, ITPRIP, IWS1, JAK3, JARID2, JKAMP, JMJD4, JUN, KANK1, KAT2B, KCMF1, KCNE2, KCNG3,
KCNJ3, KCNJ6, KCNMA1, KCNS3, KCNT2, KCTD12, KCTD15, KCTD3, KDM2B, KDM4A, KDM5B, KHDRBS3, KIF13B, KIF20B, KIF21A, KIF23, KIF5B, KIRREL3, KL, KLF12, KLF13, KLF2, KLF3, KLF4, KLF5,
KLF6, KLF7, KLF9, KLHDC7A, KLHDC8A, KPNA1, KPNB1, KREMEN1, KRT222, KRT8, KRTAP13-1, L3MBTL3, LAMA1, LAMC1, LAMC2, LAPTM4A, LARP4B, LATS2, LBX1, LDHD, LDLR, LDLRAD3, LEF1, LEKR1, LETMD1,
LHX3, LHX5, LIFR, LIN9, LIPC, LIPG, LIPI, LIX1, LLGL2, LLPH, LMF1, LMNB1, LMO3, LMO7, LMOD3, LPAR1, LPAR6, LRAT, LRCH1, LRCH4, LRFN2, LRIG1, LRP1B, LRPAP1, LRPPRC,
LRRC10B, LRRC36, LRRN2, LRRN3, LRRTM1, LSAMP, LSM6, LTBP1, LY86, LYPD6B, MAB21L2, MACF1, MAD1L1, MAF, MAGED1, MAGI2, MAMDC2, MAML1, MAN1C1, MANBA, MANEA, MAP3K1, MAP3K13, MAP3K7, MAPK15,
MAPK4, MARK4, MARVELD2, MAST2, MAT2A, MATN2, MBIP, MCF2, MCF2L, MCL1, MCTP2, MDFI, MDFIC, MDH2, MDM4, MED13L, MED26, MED9, MEGF11, MEGF9, METTL8, MEX3B, MEX3C, MGAT5B, MGMT,
MIB2, MICAL1, MICALL2, MKRN1, MLXIP, MMP24, MNX1, MOG, MORF4L1, MORN1, MPI, MPPED2, MPZL1, MRC2, MRPL14, MRPL33, MRPL45, MRPS12, MRPS31, MRPS5, MS4A1, MS4A5, MSH6, MSI2, MSL2,
MSMB, MSRA, MSRB2, MSX1, MTDH, MTHFD1L, MTSS1, MUC20, MVK, MXRA7, MYB, MYC, MYH15, MYH9, MYO10, MYO1E, MYOF, N4BP1, NAB2, NAGS, NAIF1, NAMPT, NAV1, NCAM1, NCOA1,
NCOA3, NCOA4, NCOA7, NDEL1, NDFIP1, NDFIP2, NDRG3, NDST1, NDUFB4, NDUFB9, NEBL, NEDD4L, NEK7, NELL2, NEUROG2, NF1, NF2, NFASC, NFAT5, NFATC3, NFATC4, NFE2L1, NFE2L2, NFIA, NFIB,
NFKBIA, NGDN, NGFR, NGLY1, NHSL1, NIT2, NKX6-1, NKX6-3, NLGN1, NMBR, NME7, NODAL, NOL4, NOLC1, NOS1, NOS1AP, NOSTRIN, NOTCH4, NPAS3, NPC1, NPEPPS, NPFFR1, NPFFR2, NPR3, NPTX2,
NR2F1, NR2F2, NR2F6, NR5A1, NR5A2, NRIP1, NRXN1, NSD1, NTF3, NUCKS1, NUDT12, NUDT4, NUDT7, NUFIP1, NUFIP2, NWD1, OCIAD2, OCRL, ODF4, OLFM4, OLFML1, OLFML2A, OOEP, OPA1, OPTN,
OSBPL11, OSBPL1A, OSBPL9, OTUD1, OVOL1, OXSR1, P4HA2, PACRG, PACSIN2, PAPPA, PAQR9, PARD6B, PARP16, PAWR, PAX2, PAX3, PAX6, PAX8, PBK, PBX3, PCCB, PCDH1, PCDH10, PCDH12, PCDH15,
PCDH17, PCDH8, PCDH9, PCDHAC2, PCGF2, PCOLCE2, PCSK7, PDCD7, PDCL3, PDGFC, PDGFRL, PDHA1, PDLIM1, PDLIM3, PDZD2, PDZRN4, PECAM1, PEPD, PES1, PEX13, PEX14, PEX26, PEX3, PEX5L, PFDN1,
PGLYRP1, PHAX, PHC1, PHEX, PHF19, PHLDA1, PHLPP1, PHOX2B, PHYHIPL, PIGN, PIGV, PIK3CB, PIK3IP1, PIM1, PIPOX, PITPNC1, PITPNM2, PITRM1, PITX3, PKDCC, PKMYT1, PKNOX2, PLA2G10, PLCB1, PLEKHA1,
PLEKHA5, PLEKHF2, PLEKHG2, PLEKHH1, PLXNA1, PLXNA2, PLXNA4, PLXNC1, PMEPA1, PML, PMP22, POLE4, POLR2J, POLR3B, POLR3E, POLR3K, POM121L12, POMC, PON1, POR, POU1F1, POU3F1, POU4F3, PPAT, PPFIA2,
PPFIBP2, PPIA, PPM1A, PPP1R12A, PPP1R9A, PPP2R2C, PPP2R2D, PPP2R5C, PRDM14, PRDX5, PRF1, PRIMA1, PRKAA1, PRKAR2A, PRKCA, PRKCE, PRKCI, PROX1, PRPS1, PRSS27, PRSS8, PSMD14, PSMD7, PSME4, PTER,
PTGFRN, PTK2B, PTN, PTPN12, PTPRD, PTPRF, PTPRG, PTPRN2, PTPRU, PUM1, PURB, PUS10, PXN, PYGO1, QDPR, QRFPR, QTMAN, RAB31, RAB4A, RAB5B, RAG2, RAI14, RALGAPA2, RALY, RANBP9,
RAP1B, RAP1GAP, RAP2B, RAPGEF5, RAPGEFL1, RASA4, RASL11A, RASSF5, RBBP7, RBL2, RBM20, RBM26, RBMS3, RBP7, RBPJ, RBPMS, RBX1, RCAN2, RCAN3, RCE1, RCOR2, REEP3, RELL1, REPS1, RERE,
REXO1, RFWD3, RFX2, RFX3, RFX4, RGMA, RGMB, RGS18, RHBDL3, RHOB, RHPN2, RIC8B, RIMKLA, RIOK3, RND3, RNF130, RNF144B, RNF168, RNF7, RNF8, RNGTT, ROBO1, ROBO3, ROR2, RPAP3,
RPL10L, RPL14, RPP25, RPP40, RPS10, RPS13, RPS19, RPS6KL1, RPTOR, RRAS2, RREB1, RRM2, RRS1, RSBN1L, RTN4, RUFY3, RYBP, RYR2, SACM1L, SALL1, SALL4, SAMD9L, SASH1, SAXO6, SCML4,
SCTR, SDK2, SEC14L1, SEC24B, SEC31A, SEC61B, SEL1L3, SEMA3A, SEMA3D, SEMA3E, SEMA3F, SEMA4A, SEMA6A, SEMA6D, SEPSECS, SERBP1, SERP2, SERTAD4, SESN2, SETMAR, SFI1, SFMBT2, SFPQ, SGCE, SGK1,
SGMS1, SH3BP4, SH3GL2, SHB, SHF, SHISA6, SHOX2, SHROOM2, SHROOM3, SIDT1, SIK1, SIK2, SIK3, SIL1, SIPA1L2, SIX2, SKIL, SLAIN1, SLC10A4, SLC10A7, SLC15A4, SLC16A9, SLC18A3, SLC19A3, SLC1A3,
SLC1A4, SLC22A15, SLC25A12, SLC25A13, SLC25A19, SLC25A21, SLC25A40, SLC26A11, SLC28A3, SLC29A3, SLC2A3, SLC30A6, SLC32A1, SLC34A2, SLC35B3, SLC35D2, SLC35F2, SLC35F3, SLC35F4, SLC39A10, SLC39A11, SLC39A14, SLC3A2, SLC44A1, SLC44A3,
SLC44A5, SLC4A3, SLC4A7, SLC6A2, SLC7A14, SLC7A7, SLC8A1, SLCO1C1, SLCO3A1, SLIT1, SLITRK5, SLITRK6, SMAD2, SMAD7, SMARCAD1, SMARCAL1, SMC2, SMCHD1, SMNDC1, SMYD3, SNAP47, SNTG1, SNX18, SORBS2, SORBS3,
SORCS1, SORL1, SOX13, SOX2, SOX5, SOX6, SP4, SPAG16, SPAG6, SPAG7, SPATA6, SPIN1, SPNS1, SPP1, SPRED2, SPRY1, SPRY2, SPRY4, SPTLC2, SRC, SRP9, SRRM3, SSBP3, SSR2, ST14,
ST3GAL3, ST8SIA1, ST8SIA6, STAC, STIM2, STIP1, STK17B, STK38, STK39, STMN4, STXBP6, SVIL, SVIP, SYCE1L, TAB2, TACC2, TACR2, TAL2, TANC2, TANK, TAS1R2, TATDN2, TAX1BP1, TBC1D14, TBC1D2,
TBC1D7, TBCA, TBL1XR1, TBX19, TBX3, TCERG1, TCF7L1, TDO2, TDRD3, TEAD4, TET1, TET3, TEX2, TGFB2, THAP4, THOC2, THUMPD3, TIGD4, TIMP3, TJP1, TJP2, TLE3, TLE4, TLK1, TLL1,
TLR4, TLR5, TLX1, TM2D1, TMC1, TMC2, TMED5, TMEFF1, TMEFF2, TMEM106B, TMEM114, TMEM125, TMEM131, TMEM132C, TMEM17, TMEM214, TMEM229A, TMEM37, TMEM53, TMEM65, TMPO, TMPRSS12, TMPRSS5, TMTC1, TMX1,
TMX3, TNFAIP3, TNFRSF10B, TNFRSF19, TNFSF11, TNFSF12-TNFSF13, TNIP1, TNK2, TNP1, TNPO3, TNRC18P2, TNS3, TNS4, TOB1, TOLLIP, TOM1L2, TOR3A, TPRN, TRAF3IP2, TRAPPC4, TREX1, TRIM2, TRIM52, TRIM56, TRIM59,
TRIM62, TRIM67, TRIM71, TRIML1, TRIML2, TRIO, TRPC3, TRPS1, TRPV4, TSC22D1, TSHZ2, TSN, TSPAN15, TTC23L, TTC29, TTC9, TTR, TUBA1A, TUBA1B, TUBA4A, TWIST1, TXNDC2, TYRO3, UACA, UBA2,
UBASH3B, UBE2Q1, UBE2Q2, UBE2QL1, UBIAD1, UCHL3, UGP2, UNC5B, UQCRB, URM1, USO1, USP25, USP3, USP48, UTRN, UTS2R, UVRAG, VASN, VEGFA, VKORC1L1, VPS8, VSTM2A, VTI1A, VWA2, VWC2,
WDFY2, WDR26, WDR70, WDR82, WDR86, WEE1, WHRN, WLS, WNT2, WWC1, WWOX, WWTR1, XYLT1, YPEL1, YWHAQ, YWHAZ, ZBED3, ZBTB10, ZBTB44, ZBTB45, ZBTB5, ZBTB8A, ZC3H12A, ZCCHC2, ZCCHC24,
ZCRB1, ZDHHC20, ZDHHC21, ZDHHC23, ZEB2, ZFHX2, ZFHX3, ZFP14, ZFP3, ZFP36L1, ZFP42, ZFP90, ZFYVE1, ZIC3, ZKSCAN2, ZMAT4, ZMIZ1, ZMYND11, ZMYND8, ZNRF2, ZNRF4, ZRANB2, ZSWIM6

Study: PMID:24763339
